# SKOR1 (SKI family transcriptional corepressor 1)

Organism: Homo sapiens
Source: ChEA3 tissue library, hematopoietic
Content: genes co-expressed with the factor in samples of this tissue

Co-expressed genes (300):
TRAJ28 TRAJ27 RP11-363I22.3 IKZF1 FAM170B MTARC2 PITPNM2 DDX11L8 PAX5 RP11-1223D19.2 NIBAN3 RP11-146D12.5 ATP2A3 SBF1 HIP1R PFKL AEBP1 TRAV33 TTC7A INTS1 TCF3 TRAJ7 RASGRP2 CCL25 MYO18A
LOC440461 BACH2 AC131097.4 ABCA7 TUBAL3 RCSD1 TRAJ29 TRAJ5 PLXNB1 CICP22 SYVN1 AC104650.1 SPPL2B NOP53 TRAJ1 SRRM2 IGHM PLEKHA2 FSCN2 BCL7A TRAJ2 AC018755.16 TNK2 TRAJ26 FBRSL1
TP53I13 ARHGEF18 DGKD KMT2D CD19 DBH GRAMD4 AMN PRKCG LEF1 MAPK8IP3 PRR12 ANAPC2 N4BP3 TCL1A RP1-154J13.2 CICP14 ZNF316 CIC FAM53B TMEM259 NAP1L4P3 ARHGAP33 TRAJ4 CIITA
TRAJ51 NEURL4 TRABD NUMA1 RP11-958N24.1 BAHCC1 ARHGAP45 IKZF2 HNRNPL ILF3 PIK3CD HCFC1 TBC1D10C IKZF3 SF1 MEF2D RP4-816N1.8 RP11-445O16.2 ZMIZ2 TRAJ24 CRAMP1 CDH24 SNRNP70 TELO2 PCNX3
FZR1 CLASRP PRRC2A CDC42BPG H1-10 GRK2 ARHGAP4 SELENOO DCAF15 DPEP1 HNRNPA0 BRD2 DOT1L RAPGEF1 KDM5C CD72 NDOR1 BTG2 KREMEN2 JUND SNX18P9 TTYH3 CLCN7 CSNK1G2 MELTF
PTK2B LAMA5 MAFK INPPL1 CSK TLE5 TRAJ3 LRCH4 SEPTIN9 SUN2 MYH9 TRAF4 MIB2 LIMD2 CTC-281F24.5 PPP1R9B LENG8 CARMIL2 RP13-766D20.1 MAZ CEP131 KLHL14 ARHGEF1 REXO1 FPGS
ADARB1 PIK3C2B TRAJ18 PARP10 SMARCA4 MTA1 GGN PPP1R12C MYO15B USF2 CDHR5 FOXO6 GPR152 BCR SCRIB PBXIP1 UBALD1 AP000620.1 CARD11 U2AF2 LTB4R2 IQSEC3P1 CD79A KLF16 RASAL1
OR6L2P FBRS PHRF1 TRAJ21 PKD1P1 HNRNPUL1 ARHGEF2 ASH2LP1 LINGO3 DNM2 AHDC1 DTX1 GLDC ABHD17A SIPA1 JUNB MARK2 TRAJ13 CAPN15 CD22 POLR2A CBX4 MAPKBP1 CTD-2207O23.3 ATXN2L
ZNF296 ARPC4-TTLL3 RP11-777F6.3 HIVEP3 ZNF865 IZUMO4 MLLT6 SCAF1 USF3 LMF2 CXCR4 RNF44 PRR7 PPP6R1 FBXL19 IQSEC1 SF3A2 RP11-40A7.2 DDX54 PPAN-P2RY11 LPGAT1 AKAP17A RP11-1212A22.1 TRAJ39 UHRF1
RALY MPRIP KLF2 TBC1D30 DDX17 AKT1 SMARCD1 DDX11L9 DDX39B TUBGCP6 ZFP36L1 TBC1D14 CH17-431G21.1 CCDC88B SRCAP PNPLA2 HDAC10 CYTH1 GIGYF1 TRAJ19 PPP1R18 ZDHHC8 CALML6 CTC-436K13.4 FUS
NTN3 SRRT JUN SART1 ARL2BPP2 KIFC2 RGL2 ACIN1 LRRC14B CHD3 RASAL3 RP13-580B18.2 CLSTN1 LEMD2 ZNF598 TRAJ14 NCOR2 QSOX2 PPP6R2 SH2B2 ZMIZ1 IGLJ1 RALGDS NELFB INO80E
EEF2 CTC-224D3.1 SEC16A TRAJ17 ARFGAP1 ATXN7L3 PLEC INTS15 ATP6V0CP1 RHOT2 HNRNPUL2 TEPSIN TEP1 ORMDL3 GNB1 LCN8 UPF1 KMT2B PTBP1 ZNF768 PLEKHM2 CH507-9B2.2 BAG6 KLHL17 PITPNM1
